Organism: Homo sapiens
Source: ChEA3 tissue library, muscle
Content: genes co-expressed with the factor in samples of this tissue

Co-expressed genes (300):
ZBED1, AK1, NANOS1, NDRG2, ADSL, ARIH2, SLC37A4, GRIP2, RCC1L, FAM53C, DCUN1D2, PGAM2, STAC3, ANKRD40, AKTIP, MTLN, PINK1, HOXA10, HOXA7, LBX1, AAMDC, RITA1, C15orf61, ZNRF1, DEXI,
ACSM5, PABPC4, CCM2L, TUBA4A, MYADML2, FTCDNL1, ACYP2, MRLN, TADA2B, PRR34, C10orf143, ZNF839, RASA4B, PGPEP1L, ENSA, CD38, COQ9, SMTNL2, PHKG1, FBXO31, GPS2, GOLGA7B, TRIM72, ATP13A5, RP11-291L22.9,
CAPN3, NEURL1, KDM8, CACNA2D3, VPS52, SLC38A3, NSFL1C, TIMM23B, NUDT3, RAB40B, SCN1B, PLPP7, PROB1, MACROD1, KCNJ12, GAMT, YPEL3, OPLAH, C1QTNF9, TRIM7, NINJ2, SYNM, CACNG6, ATP2A1, KCNS3,
CACNB1, CAMK2A, RP11-64B16.2, COBL, P2RY2, RNF166, ASB10, KIF1C, IMPA2, RPL3L, KCNJ11, TNNC2, PRKAG3, MAPK12, TMEM184A, RGMA, VWA7, C19orf47, UBAC1, ANKRD23, RPUSD4, MYOZ3, FBP2, WDTC1, COX6A2,
MYBPC2, DUSP29, DVL1, DUSP26, UBE2D4, TNNI2, CNKSR1, MAN2A2, TUBA8, TCEA3, TMEM38A, LRRC14B, FXYD1, ADSS1, ZC3HC1, ANK1, SHISA4, SYNGR2, FAM220A, TMEM266, TMOD4, ESRRA, SEMA6C, KCNA7, BIN1,
ASB16, IPO13, MRPL46, DES, FHOD1, RASA4, STBD1, TBC1D14, GPD1, LRRC20, SEMA4D, CAMK2B, EEF1A2, PPP1R1A, TCAP, SH2B2, PACSIN3, MAPT, ATP2B2, RXRA, ST3GAL3, PEBP4, KBTBD12, ARHGEF10L, SLC47A1,
D2HGDH, HJV, SNX20, ENO3, PGM1, DYRK1B, PYGM, RP11-451G4.2, TNNT3, FOXO4, PERM1, JSRP1, TRIM54, USP2, HOMER2, STUB1, IDI2, EEPD1, COQ7, CASQ1, SLC24A3, COQ8A, UBOX5, MYLK2, TMEM52,
MYOZ1, EMC9, CCDC28B, DUSP13B, ARX, BTBD6, PSMD7, ALDH1L1, GCSHP5, CAND2, CCDC69, SGCA, RNF123, STIM1, AGMAT, PEX5, C22orf39, PGP, FEM1A, PCBP1, DEPTOR, LDHD, SMTNL1, CBX7, WFIKKN2,
DIS3L, VPS51, HSPB8, CTDNEP1, ILRUN, PRKN, ORAI1, RORC, TFEB, ZNF710, AGAP5, FBXW4, ZFAT, APOBEC2, ACHE, SETD3, CARNS1, UBE2QL1, POLDIP2, DUSP28, FHL1, VXN, KBTBD13, CACNG1, CLIC5,
APIP, TMEM233, ATG4D, DMTN, TBX1, MCRIP2, SCN4A, ACOT6, PPP1R3F, HSPA2, PARVB, S100A1, TMEM143, COQ10A, MSS51, CHRNA10, PPM1J, MAP3K10, AKAP1, PTPN3, MLYCD, CNNM4, NOL3, GPR157, PHKA1,
ACADS, CHCHD10, VIPR2, CUTC, NEURL4, HHATL, RNF157, NRDC, DNASE1L1, ART1, SYNPO, MAF1, ASB12, SRRD, JPH1, SYPL2, TMEM11, ASB15, RELT, PLCD4, CAMK2G, NMNAT3, PFKFB1, INCA1, LSMEM1,
KCNT1, ZNF76, SGCG, ARHGEF15, FAM78B, FOXK2, RNF10, LRRC38, RP11-231P20.5, PRPH2, CPO, DHRS7C, AIMP2, KRT8P12, HOXC10, RTN2, PFKM, NKAIN1, EOLA1, CASTOR3P, GRTP1, CRAT, LINGO4, MYBPC1, NDUFV2P1

Transcription factor: MAFA (MAF bZIP transcription factor A)
